# Glycogen storage disease 8

Organism: Homo sapiens
Source: Enrichr library Rare Diseases AutoRIF ARCHS4 Predictions
Set type: genes associated with a disease
Resource: https://amp.pharm.mssm.edu/geneshot/

Genes (200):
ABCB4, ABCD1, ABCG8, ACADVL, ACOX2, ACSL1, ACSM5, ADH1A, ADH1C, ADH4, ADH6, AFM, AGPAT3, AGT, AGXT, AKR1C4, ALB, ALDH4A1, AMBP, ANG, ANGPTL3, ANXA11, AOX1, APCS, APOA5,
APOC1, APOC3, APOC4-APOC2, APOH, ARG1, ARHGEF10L, ARHGEF11, ASGR2, ASL, ATP2A2, ATRN, BAAT, C2, C3, C3P1, C4A, C4B, C4BPA, C5, C6, C8A, C8B, C9, CERS2, CFB,
CFHR2, CFHR3, CFHR5, CLPTM1, CLUH, COQ8A, CPB2, CRAT, CYP27A1, CYP2C8, CYP2C9, CYP2D6, CYP2E1, CYP4A11, CYP4F2, DCAF6, DLST, DNASE1L1, DNM2, DPYS, EHBP1L1, EPHX1, ESRRA, F11, F13B,
F2, F7, F9, FGA, FGB, FGG, FGL1, FLII, FTCD, FURIN, FYCO1, GAA, GJB1, GLYCTK, GPT, GRINA, GRN, GYS2, H6PD, HAO1, HAO2, HGD, HGFAC, HJV, HP,
HPD, HPN, HPR, HPX, HSD17B6, IL13RA1, ILRUN, INF2, INHBC, ITIH1, ITIH3, ITIH4, KHNYN, KIAA2013, KIF1C, KNG1, LAMP1, LDHD, LRP5, MAOB, MAPKAPK2, MAT1A, MBL2, MFN2, MGAT1,
MGAT4B, MOGS, MST1, MTARC2, MTND4P20, MYO18A, NAGLU, NFE2L1, NOP9, NR1I2, NUCB1, OGDH, OGFR, OPTN, ORM1, ORM2, OTC, P4HB, PACSIN3, PAH, PC, PCK2, PFKFB1, PGM1, PLEKHM2,
PLG, PON1, POR, PRKACA, PROC, PRODH2, RP4-608O15.3, RP5-966M1.6, RRBP1, RXRA, SAA4, SDF4, SDS, SEC16B, SELENOP, SERPINA1, SERPINA4, SERPINC1, SERPIND1, SERPINF2, SLC22A1, SLC22A7, SLC25A47, SLC2A2, SLC38A3,
SLC39A14, SLCO1B1, STBD1, SYNPO, TAOK2, TAT, TCEA3, TDO2, TF, TGOLN2, TMBIM1, TMEM127, TMEM63B, TOM1, TPCN1, TRIP10, UGT1A4, UGT2B10, UGT2B4, UGT2B7, UPF1, UROC1, VTN, WDR81, ZDHHC5
